Gene set: regulation of chaperone-mediated autophagy
Species: Homo sapiens
Database: Harmonizome dataset GO Biological Process Annotations 2023
Link: http://amigo.geneontology.org/amigo/term/GO_1904714
Set type: biological process
Association: gene-biological process associations from curated gene annotations
Measurement: association by literature curation

Genes (8):
ATP13A2, CTSA, EEF1A1, EEF1A2, GFAP, PLK3, SNCA, SNRNP70
